# oviduct

Organism: Homo sapiens
Source: Harmonizome dataset TISSUES Experimental Tissue Protein Expression Evidence Scores
Set type: tissue
Association: protein-tissue associations by integrating evidence from experimental studies
Measurement: association by data aggregation

Either of a pair of slender ducts through which ova pass from the ovaries to the uterus in the female reproductive system of humans and higher mammals. (BRENDA Tissue and Enzyme Source Ontology, BTO_0000980)

Genes (70):
NUCLEOLIN, TOMM20, NPM1, RSPH1, FUS, ENAH, QRICH1, TRAP1, SRSF6, CHAMP1, H2AC12, CROCC, RAMAC, PDZD9, HEXIM1, ALYREF, SCAF8, MYO5B, AKAP1, TENT4A, FKBP8, C1GALT1, PDS5B, GTF2I, VASP,
ENKUR, HSPA9, SERBP1, POLD1, STK24, HNRNPA2B1, SF3A1, RPL10, CDK9, C1orf87, NDUFA8, PPP1R8, ZNF518B, NOL4L, HDAC2, HNRNPM, HNRNPK, CCDC181, KIAA0753, DNPEP, COPS5, UBTF, MAP7, GOLGB1, HNRNPL,
DCTN2, NUDC, ZC3H18, LMNA, CCDC6, MDM2, CCDC39, RUVBL1, PTGS1, TPPP, CFAP57, HMGB1, RBKS, H3-4, KARS1, CMTM2, KRT19, ME2, MRPS22, BACC1
